Organism: Homo sapiens
Source: miEAA, NPInter mature

microRNAs (1):
- hsa-miR-155-3p

microRNA set: hsa-miR-455-3p
